microRNA set: chromatin DNA binding
Species: Mus musculus
Database: miEAA, miRPathDB GO Molecular function mature

microRNAs (12):
- mmu-miR-582-5p
- mmu-miR-532-5p
- mmu-miR-449c-5p
- mmu-miR-34a-5p
- mmu-miR-23b-3p
- mmu-miR-23a-3p
- mmu-miR-449b
- mmu-miR-511-5p
- mmu-miR-449a-5p
- mmu-miR-135b-5p
- mmu-miR-135a-5p
- mmu-miR-34c-5p
